Organism: Homo sapiens
Source: TFLink, small- and large-scale evidence

Targets (3):
BEST1, MLH3, TMEM248

Transcription factor: OTX1 (orthodenticle homeobox 1)
